# epidermolysis bullosa simplex 1B, generalized intermediate

Organism: Homo sapiens
Source: GenCC gene-disease validity submissions

Genes (2):
- KRT5 (keratin 5): strong (autosomal dominant, Genomics England PanelApp); supportive (autosomal dominant, Orphanet) PMID:20301543
- KRT14 (keratin 14): strong (autosomal dominant, Genomics England PanelApp); strong (autosomal dominant, Labcorp Genetics (formerly Invitae)) PMID:1703046 PMID:7539810; supportive (autosomal dominant, Orphanet) PMID:20301543

Identifier: MONDO:0007554
